Solute carrier family 12 member 1 (SLC12A1)
Therapeutic Target Database, successful target

Gene: SLC12A1
Synonyms: Solute carrier family 12 member; SLC12A1; Na+/K+/2CL- co-transporter; NKCC2; Kidney-specific Na-K-Cl symporter; Bumetanide-sensitive sodium-(potassium)Solute carrier family 12 member 1-chloride cotransporter 2; Bumetanide-sensitive sodium-(potassium)-chloride cotransporter 2
Class: Cation-chloride cotransporter
Function: Electrically silent transporter system. Mediates sodium and chloride reabsorption. Plays a vital role in the regulation of ionic balance and cell volume.

Drugs by highest clinical status
Approved: Hydroflumethiazide (blocker); Methyclothiazide (blocker); Ethacrynic acid (blocker); Chlorthalidone (blocker); Potassium Chloride (modulator); Torasemide (blocker); Furosemide (blocker); Bumetanide (blocker); Ethacrynate Sodium (modulator); Trichlormethiazide (blocker); Bendroflumethiazide (blocker); Aldosterone (blocker)
Investigative: CL-301 (modulator); Piretanide (blocker); Calyculin-A (blocker)
